Phenotype: decreased brain internal capsule size
Species: Mus musculus
Database: Mouse Genome Informatics, Mammalian Phenotype annotations of single-gene genotypes
Description: reduced size of the area of white matter in the brain that lies between the lenticular and caudate nuclei, and contains a group of myelinated ascending and descending axonal fiber tracts that connects the cerebral cortex to the brain stem and spinal cord
Identifier: MP:0012462
Synonyms: reduced brain internal capsule; reduced internal capsule of telencephalon
Parent terms: is a abnormal brain internal capsule morphology

Genes whose perturbation gives this phenotype (4):
- Chd7 (chromodomain helicase DNA binding protein 7): Chd7<tm2a(EUCOMM)Wtsi>/Chd7<+> PMID:36232804
- Ank2 (ankyrin 2, brain): Ank2<tm1Bnt>/Ank2<tm1Bnt> PMID:9832558
- Trim67 (tripartite motif-containing 67): Trim67<tm1.2Slgu>/Trim67<tm1.2Slgu> PMID:29911180
- Ephb1 (Eph receptor B1): Ephb1<tm1Dgen>/Ephb1<tm1Dgen> PMID:24997765
